Disease: Leber congenital amaurosis 4
Species: Danio rerio
Database: Alliance of Genome Resources disease annotations
Description: A Leber congenital amaurosis that is characterized by a relatively severe phenotype, with maculopathy and marked bone-spicule pigmentary retinopathy in most and keratoconus and cataract in a large subset and that has material basis in mutation in the AIPL1 gene on chromosome 17p13.
Identifier: DOID:0110332
Synonyms: amaurosis congenita of Leber, 4; LCA4; Leber congenital amaurosis, type 4
Parent terms: is a autosomal recessive disease; is a Leber congenital amaurosis
Evidence codes: IEA electronic annotation; TAS traceable author statement

Associated genes (2):
- aipl1 (AIP like 1 HSP90 co-chaperone): implicated via orthology, IEA based on AIPL1 (Hsa), Aipl1 (Mmu)
- aipl2: implicated, TAS (oki6) PMID:28378769
